Set: Epithelial Cell Skin Mouse
Species: Mus musculus
Database: Enrichr library CellMarker 2024
Set type: marker genes of a cell type
Resource: http://bio-bigdata.hrbmu.edu.cn/CellMarker/

Genes (11):
- Krt5 (keratin 5)
- Wnt6 (WNT family member 6)
- Krt1 (keratin 1)
- Cdh3 (cadherin 3)
- Ifngr1 (interferon gamma receptor 1)
- Krt15 (keratin 15)
- Krt79 (keratin 79)
- Epcam (epithelial cell adhesion molecule)
- Krt14 (keratin 14)
- Krt17 (keratin 17)
- Itga6 (integrin alpha 6)
